Relations of Homo sapiens CRYBB1 in curated interaction databases, through Pathway Commons

CRYBB1 interacts with ABCC8 (HPRD) [PMID 12941953]; AP1B1 (IntAct/BioGRID) [PMID 32296183]; CRYBA1 (IntAct/BioGRID/HPRD) [PMID 17662718, 21516116, 25416956, 25910212]; CRYBA2 (IntAct/HPRD) [PMID 17662718]; CRYBA4 (IntAct/HPRD) [PMID 17662718, 31254514]; DDIT4L (IntAct/BioGRID) [PMID 32296183]; DISC1 (IntAct/BioGRID) [PMID 29961565]; EXOC5 (IntAct/BioGRID) [PMID 32296183]; GAS8 (IntAct/BioGRID) [PMID 32296183]; GPN3 (BioGRID) [PMID 33961781]; MOCS2 (BioGRID) [PMID 33961781]; MRPS11 (BioGRID) [PMID 33961781]; PCBP1 (IntAct/BioGRID) [PMID 28514442, 33961781]; TERF1 (IntAct/BioGRID) [PMID 21044950]; TERF2IP (IntAct/BioGRID) [PMID 21044950].